# cfa-miR-8908c

Organism: Canis lupus familiaris
Source: miRDB v6.0
Method: targets predicted by MirTarget, scored from 50 to 100; a score above 80 is most likely real

Predicted targets, score 80 to 90 (35):
- ADD3 (adducin 3)
- ARHGAP20 (Rho GTPase activating protein 20)
- ARMC8 (armadillo repeat containing 8)
- C18H7orf57 (chromosome 18 C7orf57 homolog)
- CBR4 (carbonyl reductase 4)
- CD302 (CD302 molecule)
- CEP128 (centrosomal protein 128)
- COX4I1 (cytochrome c oxidase subunit 4I1)
- CPT1B (carnitine palmitoyltransferase 1B)
- ERAL1 (Era like 12S mitochondrial rRNA chaperone 1)
- FAM13C (family with sequence similarity 13 member C)
- GDF3 (growth differentiation factor 3)
- HEMK2 (HemK methyltransferase 2, ETF1 glutamine and histone H4 lysine)
- IKBIP (IKBKB interacting protein)
- MORC1 (MORC family CW-type zinc finger 1)
- PAICS (phosphoribosylaminoimidazole carboxylase and phosphoribosylaminoimidazolesuccinocarboxamide synthase)
- PDLIM3 (PDZ and LIM domain 3)
- PICALM (phosphatidylinositol binding clathrin assembly protein)
- PLEKHA1 (pleckstrin homology domain containing A1)
- PPP1R26 (protein phosphatase 1 regulatory subunit 26)
- PRR11 (proline rich 11)
- RNF44 (ring finger protein 44)
- RPGR (retinitis pigmentosa GTPase regulator)
- SESN1 (sestrin 1)
- SEZ6L (seizure related 6 homolog like)
- SMIM2 (small integral membrane protein 2)
- SOCS5 (suppressor of cytokine signaling 5)
- STK4 (serine/threonine kinase 4)
- TMED7 (transmembrane p24 trafficking protein 7)
- TMEM106B (transmembrane protein 106B)
- TMX3 (thioredoxin related transmembrane protein 3)
- UQCRFS1 (ubiquinol-cytochrome c reductase, Rieske iron-sulfur polypeptide 1)
- ZCCHC8 (zinc finger CCHC-type containing 8)
- ZNF148 (zinc finger protein 148)
- ZNF184 (zinc finger protein 184)

Predicted targets, score 90 to 100 (19):
ARHGAP5, BLOC1S2, CENPK, GOLGA7, GPATCH2, GPBP1L1, KRT41, LAMP1, METTL9, PATJ, PRKAR1A, RNF43, RPGRIP1L, RPS6KA6, RUNX1T1, SEC23B, SWAP70, TCEAL4, VAPA

Transcript models since retired from RefSeq, score 80 or more (82):
XM_546303, XM_005625704, XM_014115834, XM_014112999, XM_005628562, XM_005615988, XM_014118961, XM_014115598, XM_005619659, XM_014116697, XM_014113003, XM_005625702, XM_014117079, XM_005621066, XM_005639587, XM_843876, XM_014116701, XM_005618622, XM_005615987, XM_536508, XM_014114228, XM_005615681, XM_005619660, XM_014115914, XM_014106270,
XM_005637071, XM_014113004, XM_005626529, XM_005640228, XM_014113359, XM_005632516, XM_005628226, XM_005621065, XM_014120778, XM_014109369, XM_005617209, XM_534245, XM_014111060, XM_005619278, XM_014111917, XM_003435222, XM_014115101, XM_843128, XM_005629927, XM_014118960, XM_005619661, XM_005619807, XM_014120427, XM_014114229, XM_014117620,
XM_014122020, XM_005625703, XM_014112817, XM_005636163, XM_014113002, XM_014113062, XM_005628224, XM_005635626, XM_005620231, XM_845216, XM_014114553, XM_005619183, XM_014116703, XM_014108673, XM_546476, XM_541879, XM_014111065, XM_014116700, XM_014109374, XM_014118962, XM_545140, XM_014113430, XM_014113001, XM_846280, XM_005623314,
XM_014108961, XM_844716, XM_005636721, XM_014111409, XM_014116619, XM_003639258, XM_014114552
